InterPro Predicted Protein Domain Annotations
Organism: Homo sapiens
Source: Harmonizome
Protein domains predicted for gene products based on sequence similarity to known domain signatures

## Copper amine oxidase, N2/N3-terminal
Genes: AOC1, AOC2, AOC3

## Origin recognition complex, subunit 6
Genes: ORC6

## ISWI family
Genes: SMARCA1, SMARCA5

## Coiled-coil domain-containing protein 134
Genes: CCDC134

## Uncharacterised protein family UPF0687
Genes: ADISSP

## Forkhead box protein, C-terminal
Genes: FOXA1, FOXA2, FOXA3

## N6 adenine-specific DNA methyltransferase, D21 class
Genes: HEMK1

## Protein of unknown function with TPD sequence-motif
Genes: CDIN1

## Calcium-binding and spermatid-specific protein 1
Genes: CABS1

## Myotonic dystrophy protein kinase, coiled coil
Genes: CDC42BPA, CDC42BPB, CDC42BPG, DMPK

## Interleukin-1 propeptide
Genes: IL1A, IL1B

## Platelet-activating factor acetylhydrolase
Genes: PAFAH2, PLA2G7

## E3 ubiquitin ligase, domain of unknown function DUF913
Genes: HUWE1

## Ciliary BBSome complex subunit 2, N-terminal
Genes: BBS2

## GPI transamidase subunit PIG-U
Genes: PIGU

## S-adenosylmethionine decarboxylase, core
Genes: AMD1

## Transmembrane protein 55A/B
Genes: PIP4P2, PIP4P1

## Protein of unknown function DUF4513
Genes: SPMIP10

## Leukemia inhibitory factor /oncostatin, conserved site
Genes: LIF, OSM

## Oligosaccharide biosynthesis protein Alg14-like
Genes: ALG14

## Sodium-dependent phosphate transport protein 4 , predicted
Genes: SLC17A3

## Dystrophin-related protein 2
Genes: DRP2

## Ribosomal protein L13e
Genes: RPL13

## Folliculin-interacting protein, N-terminal domain
Genes: FNIP1, FNIP2

## Ubiquitin-protein ligase E6-AP
Genes: UBE3A

## Parallel beta-helix repeat
Genes: FBXO10, FBXO11, PKHD1, PKHD1L1, SHCBP1, SHCBP1L

## Translation elongation factor EFG/EF2, domain IV
Genes: EEF2, EFTUD2, GFM1, GFM2

## Eukaryotic translation initiation factor 3 subunit C, N-terminal domain
Genes: EIF3C, EIF3CL

## Importin subunit beta-1
Genes: KPNB1

## Tyrosine-tRNA ligase, bacterial-type
Genes: YARS2

